O-CL-AMIDINE
Homo sapiens, DGIdb

Targets (4):
- PADI1 (peptidyl arginine deiminase 1): DTC
- PADI2 (peptidyl arginine deiminase 2): DTC
- PADI3 (peptidyl arginine deiminase 3): DTC
- PADI4 (peptidyl arginine deiminase 4): DTC
